Organism: Homo sapiens
Source: miEAA, GO Annotations indirect mature

microRNAs (15):
hsa-miR-296-3p hsa-miR-155-5p hsa-miR-6749-3p hsa-miR-7113-3p hsa-miR-5587-3p hsa-miR-3657 hsa-miR-339-5p hsa-miR-6845-3p hsa-miR-569 hsa-miR-9-5p hsa-miR-4669 hsa-miR-424-5p hsa-miR-6090 hsa-miR-34a-5p hsa-miR-1247-3p

microRNA set: negative regulation of neutrophil degranulation (GO:0043314)
